Disease: juvenile-onset Parkinson disease
Species: Homo sapiens
Database: GenCC gene-disease validity submissions
Identifier: MONDO:0000828

Genes (1):
- PODXL (podocalyxin like): limited (autosomal recessive, PanelApp Australia) PMID:24048372 PMID:28117080
